mitochondrial protein quality control
Bos taurus, Gene Ontology annotations

The chemical reactions and pathways resulting in the breakdown of misfolded proteins in the mitochondrion, which are targeted for degradation.

Identifier: GO:0141164
Parent terms: is a protein quality control for misfolded or incompletely synthesized proteins
Aspect: biological process
Evidence codes: IEA electronic annotation; ISS sequence or structural similarity

Genes annotated directly (3):
- OXA1L (OXA1L mitochondrial inner membrane protein): involved in, ISS
- AFG3L2 (AFG3 like matrix AAA peptidase subunit 2): involved in, ISS
- TMEM126A (transmembrane protein 126A): involved in, IEA; ISS
